# Oxidative phosphorylation

Organism: Caenorhabditis elegans
Source: WormEnrichr library KEGG 2019
Set type: genes taking part in a curated pathway

Genes (99):
- sdha-2 (Succinate dehydrogenase)
- vha-1 (V-type proton ATPase 16 kDa proteolipid subunit c 1)
- ndua-7 (NADH dehydrogenase)
- vha-7 (V-type proton ATPase 116 kDa subunit a 4)
- vha-8 (V-type proton ATPase subunit E)
- vha-2 (V-type proton ATPase 16 kDa proteolipid subunit c 3)
- vha-3 (V-type proton ATPase 16 kDa proteolipid subunit 2/3)
- C14B9.10 (Complex III subunit 9)
- nuo-1 (NADH dehydrogenase)
- cox-4 (Cytochrome c oxidase subunit 4)
- cox-6A (Cytochrome c oxidase subunit 6A, mitochondrial)
- ndub-2 (putative NADH dehydrogenase)
- ucr-11 (Cytochrome b-c1 complex subunit 10)
- vha-17 (V-type proton ATPase subunit e)
- ucr-2.1 (Peptidase_M16 domain-containing protein)
- Y69A2AR.18 (F-ATPase gamma subunit)
- vha-5 (V-type proton ATPase 116 kDa subunit a 2)
- nduc-2 (NADH dehydrogenase)
- R04F11.2 (ATP synthase F(0) complex subunit e, mitochondrial)
- cox-11 (Cytochrome c oxidase assembly protein COX11, mitochondrial)
- vha-6 (V-type proton ATPase 116 kDa subunit a 3)
- isp-1 (Cytochrome b-c1 complex subunit Rieske, mitochondrial)
- T02H6.11 (Cytochrome b-c1 complex subunit 7)
- lhpp-1 (Phospholysine phosphohistidine inorganic pyrophosphate phosphatase)
- ndua-8 (NADH dehydrogenase)
- nduv-2 (putative NADH dehydrogenase)
- ndua-5 (putative NADH dehydrogenase)
- nduf-2.2 (Complex I-49kD)
- vha-19 (V-type proton ATPase subunit S1)
- vha-12 (V-type proton ATPase subunit B 1)
- ucr-2.3 (Peptidase M16 N-terminal domain-containing protein)
- vha-4 (V-type proton ATPase 21 kDa proteolipid subunit c'')
- atp-3 (Oligomycin sensitivity conferral protein)
- vha-15 (putative V-type proton ATPase subunit H 2)
- ndub-6 (NADH dehydrogenase)
- F45H10.2 (Cytochrome b-c1 complex subunit 8)
- vha-13 (V-type proton ATPase catalytic subunit A)
- cox-17 (Cytochrome c oxidase copper chaperone)
- ndub-11 (NADH dehydrogenase)
- C16A3.5 (NADH dehydrogenase)
- ZC262.5 (Putative ATP synthase subunit epsilon, mitochondrial)
- ndub-5 (NADH dehydrogenase)
- nuo-2 (NADH dehydrogenase)
- ndua-2 (NADH dehydrogenase)
- nduf-9 (NADH dehydrogenase)
- cox-10 (Protoheme IX farnesyltransferase, mitochondrial)
- nuo-4 (Deoxynucleoside kinase domain-containing protein;NADH dehydrogenase)
- gas-1 (putative NADH dehydrogenase)
- nduf-6 (putative NADH dehydrogenase)
- cox-6C (Mitochondrial cytochrome c oxidase subunit VIc/VIIs domain-containing protein)
- cox-5A (Cytochrome c oxidase subunit 5A, mitochondrial)
- R05D3.6 (Putative ATP synthase subunit epsilon, mitochondrial)
- R53.4 (Putative ATP synthase subunit f, mitochondrial)
- R07E4.3 (Cytochrome b-c1 complex subunit 8)
- nduf-5 (NADH dehydrogenase)
- vha-14 (V-type proton ATPase subunit D)
- ucr-2.2 (Peptidase M16 N-terminal domain-containing protein)
- pyp-1 (Inorganic pyrophosphatase 1)
- ndua-13 (NADH dehydrogenase)
- asg-1 (putative ATP synthase subunit g 1, mitochondrial)
- cox-6B (Cytochrome oxidase c subunit VIb)
- ndua-1 (NADH dehydrogenase)
- cyc-1 (Cytochrome c domain-containing protein)
- vha-10 (putative V-type proton ATPase subunit G)
- ndub-10 (NADH dehydrogenase)
- ndub-7 (NADH dehydrogenase)
- asb-2 (ATP synthase F(0) complex subunit B2, mitochondrial)
- lpd-5 (NADH dehydrogenase)
- cox-7C (Cytochrome c oxidase polypeptide VIIc)
- ndus-8 (putative NADH dehydrogenase)
- unc-32 (V-type proton ATPase 116 kDa subunit a 1)
- cox-15 (EOG090X04TT)
- asg-2 (putative ATP synthase subunit g 2, mitochondrial)
- vha-9 (putative V-type proton ATPase subunit F)
- spe-5 (V-type proton ATPase subunit B 2)
- Y82E9BR.3 (ATP synthase c subunit)
- nuo-6 (NADH dehydrogenase)
- T27E9.2 (Cytochrome b-c1 complex subunit 6)
- atp-1 (ATP synthase subunit alpha, mitochondrial)
- nuo-3 (NADH dehydrogenase)
- asb-1 (ATP synthase F(0) complex subunit B1, mitochondrial)
- sdhd-1 (Putative succinate dehydrogenase)
- ndub-3 (NADH dehydrogenase)
- atp-5 (ATP synthase subunit d, mitochondrial)
- hpo-18 (ATP synthase subunit epsilon, mitochondrial)
- ndab-1 (Acyl carrier protein)
- ndab-2 (Acyl carrier protein)
- vha-16 (V-type proton ATPase subunit)
- F58F12.1 (ATP synthase subunit delta, mitochondrial)
- mev-1 (Succinate dehydrogenase cytochrome b560 subunit, mitochondrial)
- nuo-5 (NADH-ubiquinone oxidoreductase 75 kDa subunit, mitochondrial)
- sdha-1 (Succinate dehydrogenase)
- ndub-8 (NADH dehydrogenase)
- nduf-7 (putative NADH dehydrogenase)
- vha-11 (V-type proton ATPase subunit C)
- cox-5B (COX5B-domain-containing protein)
- atp-2 (ATP synthase subunit beta, mitochondrial)
- sdhb-1 (Succinate dehydrogenase)
- vha-18 (putative V-type proton ATPase subunit H 1)
